Organism: Homo sapiens
Source: miEAA, miRPathDB GO Cellular component mature

microRNAs (12):
hsa-let-7c-5p hsa-miR-1-3p hsa-miR-1229-3p hsa-miR-124-3p hsa-miR-145-5p hsa-miR-155-5p hsa-miR-218-5p hsa-miR-221-3p hsa-miR-222-3p hsa-miR-30a-5p hsa-miR-6132 hsa-miR-6836-5p

microRNA set: cell-cell adherens junction
